# somatic motor neuron differentiation (GO:0021523)

Organism: Mus musculus
Source: miEAA, GO Annotations indirect mature

microRNAs (7):
- mmu-miR-124-3p
- mmu-miR-3059-5p
- mmu-miR-3073a-5p
- mmu-miR-324-3p
- mmu-miR-433-3p
- mmu-miR-470-5p
- mmu-miR-686
